Organism: Homo sapiens
Source: Probes & Drugs

Targets (8):
- POLB (DNA polymerase beta): biochemical pActivity 6.85
- IP6K1 (inositol hexakisphosphate kinase 1): biochemical pActivity 5.95
- TGR: biochemical pActivity 4.3
- IP6K3 (inositol hexakisphosphate kinase 3): biochemical pActivity 5.11
- RORC (RAR related orphan receptor C): biochemical pActivity 4.95
- RAB9A (RAB9A, member RAS oncogene family): biochemical pActivity 6.55
- IP6K2 (inositol hexakisphosphate kinase 2): biochemical pActivity 6.36
- NPC1 (NPC intracellular cholesterol transporter 1): biochemical pActivity 6.8

Compound: PD148398
